# Periportal fibrosis

Organism: Homo sapiens
Source: Human Phenotype Ontology gene annotations

The presence of fibrosis affecting the interlobular stroma of liver.

Genes with this phenotype in their diseases (11):
- ACADVL (acyl-CoA dehydrogenase very long chain): very long chain acyl-CoA dehydrogenase deficiency (OMIM:201475, 1/3)
- ALG9 (ALG9 alpha-1,2-mannosyltransferase): ALG9-CDG (ORPHA:79328, occasional); Gillessen-Kaesbach-Nishimura syndrome (OMIM:263210, 6/8)
- ANKS6 (ankyrin repeat and sterile alpha motif domain containing 6): nephronophthisis 16 (OMIM:615382, 1/7)
- BCS1L (BCS1 ubiquinol-cytochrome c reductase complex chaperone): mitochondrial complex III deficiency nuclear type 1 (OMIM:124000, 2/2)
- DGUOK (deoxyguanosine kinase): mitochondrial DNA depletion syndrome 3 (hepatocerebral type) (OMIM:251880)
- DZIP1L (DAZ interacting zinc finger protein 1 like): Autosomal recessive polycystic kidney disease (ORPHA:731, very frequent)
- LIPA (lipase A, lysosomal acid type): lysosomal acid lipase deficiency (OMIM:278000, 1/4)
- MPV17 (mitochondrial inner membrane protein MPV17): mitochondrial DNA depletion syndrome 6 (hepatocerebral type) (OMIM:256810, 2/2)
- PKHD1 (PKHD1 ciliary IPT domain containing fibrocystin/polyductin): polycystic kidney disease 4 (OMIM:263200); Autosomal recessive polycystic kidney disease (ORPHA:731, very frequent); Caroli disease (ORPHA:53035)
- SLC51A (solute carrier family 51 member A): cholestasis, progressive familial intrahepatic, 6 (OMIM:619484, 1/1)
- SLC51B (SLC51 subunit beta): bile acid malabsorption, primary, 2 (OMIM:619481, 1/2)

Identifier: HP:0001405
Parent terms: is a Hepatic fibrosis
